Set: lymphangiogenesis (GO:0001946)
Species: Danio rerio
Database: FishEnrichr library GO Biological Process GeneRIF Predicted zscore
Set type: genes predicted for the term from their co-expression with genes already linked to it

Genes (92):
erbb2, gna12a, vclb, gadd45ba, egfra, ntn1a, tgfb1b, itgb1a, fn1a, mdka, rbp4, adgrg6, srgap2, mmp14b, ehd1b, il4r.1, tgfb1a, tgfb3, tp63, cyp26b1, cd2ap, mmp14a, dusp6, klf6a, ren,
fosab, egr1, col12a1a, clu, slc12a3, ar, hnf1ba, slc4a2a, flt4, creb3l2, atp1a1a.5, slc26a6l1, jdp2b, cdo1, fn1b, gas6, fosl2, tnfrsf1a, cxcl18b, il6st, mmp2, ptges, calcrla, slc20a1b, ddit3,
lum, vegfaa, hapln1a, myo1cb, mmp15a, cisha, tgfb2, tp53bp2a, maoa, socs3a, ltbp3, wt1b, osr1, hbaa1, hspg2, dlc, eng, ccbe1, ednraa, col1a1b, igf2b, sdc4, pdgfrb, dpt, angptl1a,
fgfr2, cav1, col12a1b, piezo1, yap1, cavin1b, wls, lrp2a, f10, mafba, jupa, esr2a, spry4, tcf21, acvrl1, slc5a12, kank3
